Organism: Homo sapiens
Source: miEAA, NPInter mature

microRNAs (11):
- hsa-miR-361-3p
- hsa-miR-29b-2-5p
- hsa-miR-205-3p
- hsa-miR-455-3p
- hsa-miR-1224-3p
- hsa-miR-27b-3p
- hsa-miR-483-3p
- hsa-miR-31-3p
- hsa-miR-29a-5p
- hsa-miR-218-1-3p
- hsa-miR-27a-3p

microRNA set: CCNT1
